Disease: Parkinson disease 17
Species: Homo sapiens
Database: GenCC gene-disease validity submissions
Identifier: MONDO:0013625

Genes (1):
- VPS35 (VPS35 retromer complex component): moderate (autosomal dominant, Ambry Genetics); strong (autosomal dominant, Genomics England PanelApp); strong (autosomal dominant, Labcorp Genetics (formerly Invitae)) PMID:21763482 PMID:21763483; strong (autosomal dominant, PanelApp Australia) PMID:21763482 PMID:21763483
